positive regulation of neurotrophin production
Mus musculus, Gene Ontology annotations

Any process that activates or increases the frequency, rate, or extent of production of a neurotrophin.

Identifier: GO:0032901
Synonyms: up regulation of neurotrophin production; up-regulation of neurotrophin production; upregulation of neurotrophin production
Parent terms: is a regulation of neurotrophin production; is a positive regulation of multicellular organismal process
Regulates: positively regulates neurotrophin production
Aspect: biological process
Evidence codes: ISO sequence orthology; ISS sequence or structural similarity

Genes annotated directly (2):
- Hap1 (huntingtin-associated protein 1): involved in, ISS; ISO
- Shh (sonic hedgehog signaling molecule): involved in, ISO
